CD4+ T cell, Spleen
Mus musculus, CellMarker 2.0

Cell Ontology: CL:0000624
Papers: The Emergence and Functional Fitness of Memory CD4 + T Cells Require the Transcription Factor Thpok. Immunity 2019 (PMID 30638736) | Efficient IL-2R signaling differentially affects the stability, function, and composition of the regulatory T-cell pool. Cellular & molecular immunology 2021 (PMID 33408345) | LncRNA00492 is required for marginal zone B-cell development. Immunology 2021 (PMID 34435359)
Tissue: Spleen
Condition: normal

Marker genes (7):
- Il7r (interleukin 7 receptor): experiment (PMID 30638736)
- Tcf7 (transcription factor 7, T cell specific): experiment (PMID 30638736)
- Cxcr5 (C-X-C motif chemokine receptor 5): experiment (PMID 30638736)
- Bcl2 (B cell leukemia/lymphoma 2): experiment (PMID 30638736)
- Ccr7 (C-C motif chemokine receptor 7): experiment (PMID 30638736)
- Cd4 (CD4 antigen): experiment (PMID 34435359)
- Sell (selectin, lymphocyte): reported as CD62L; experiment (PMID 33408345)
